# regulation of transcription by RNA polymerase II

Organism: Gallus gallus
Source: Gene Ontology annotations
Aspect: biological process
Further genes annotated only to more specific terms: 564
Evidence codes: IBA biological aspect of ancestor; IDA direct assay; IEA electronic annotation; ISS sequence or structural similarity

Any process that modulates the frequency, rate or extent of transcription mediated by RNA polymerase II.

Genes annotated directly (8):
- ATOH7 (atonal bHLH transcription factor 7): involved in, ISS; IEA
- ELP3 (elongator acetyltransferase complex subunit 3): involved in, ISS
- HMGB2 (high mobility group box 2): involved in, IEA; ISS
- INHBA (inhibin beta A subunit): involved in, IEA; ISS
- LEUTX (leucine twenty homeobox): acts upstream of or within, IDA PMID:20081190 | involved in, IBA
- MED17 (mediator complex subunit 17): involved in, IEA; IBA; ISS
- NFE2L1 (nuclear factor, erythroid 2 like 1): involved in, IEA; IBA; ISS PMID:20385086
- STAT3 (signal transducer and activator of transcription 3): involved in, IBA; ISS

Genes annotated directly: involved in, IBA (582):
A0A1D5P264, A0A1L1RJ75, A0A8V0X0V1, A0A8V0X3P4, A0A8V0X3Z2, A0A8V0X4E8, A0A8V0X551, A0A8V0X683, A0A8V0X735, A0A8V0X7E2, A0A8V0X880, A0A8V0X9L6, A0A8V0XBV1, A0A8V0XFM8, A0A8V0XHL7, A0A8V0XN14, A0A8V0XVE9, A0A8V0XWH3, A0A8V0XX09, A0A8V0XXN0, A0A8V0XXN4, A0A8V0YA73, A0A8V0YCN1, A0A8V0YFC0, A0A8V0YHD2,
A0A8V0YIC8, A0A8V0YKD7, A0A8V0YLR7, A0A8V0YMX5, A0A8V0YNT0, A0A8V0YT17, A0A8V0YYC6, A0A8V0Z636, A0A8V0Z7E0, A0A8V0ZAS3, A0A8V0ZIL0, A0A8V0ZS31, A0A8V0ZUX2, A0A8V0ZVE5, A0A8V0ZWL3, A0A8V0ZWT4, A0A8V0ZYL9, A0A8V1A1Q0, A0A8V1A352, A0A8V1A7R6, A0A8V1A872, A0A8V1AAM1, A0A8V1ADL2, A0A8V1ADP3, A0A8V1ADS8,
ACTL6A, AEBP2, AHR1B, AHR2, AHRR, ANK1, ANKRD1, ANKRD2, ARID1A, ARID1B, ARID4B, ARID5A, ARID5B, ARNT, ARNT2, ARNTL, ARNTL2, ARX, ATF1, ATF4, ATF6B, ATF7, ATMIN, BACH1, BACH2,
BARHL1, BARHL2, BAZ2A, BAZ2B, BBX, BRD1, BRD7, BRD9, BRPF1, BRPF3, BRWD1, BRWD3, BSX, C2H8ORF76, CAMTA1, CARF, CCDC160, CDC5L, CEBPA, CEBPD, CHOX-7, CLOCK, CREB3L1, CREB3L3, CREB3L4,
CREBRF, CREM, CRX, CSRNP1, CSRNP2, CTBP1, CTBP2, CTCF, CUX1, CUX2, DACH1, DACH2, DBX2, DEAF1, DLX2, DLX5, DLX6, DMBX1, DMRT1, DMRT2, DMRTA2, DMRTB1, DMTF1, E4F1, EBF2,
EGR1, EGR3, EGR4, EN1, EN2, ENY2, EOMES, ESR1, ESR2, ESRRG, EVX1, EVX2, FERD3L, FEZF1, FEZF2, FOXA1, FOXB1, FOXD1, FOXD3, FOXE3, FOXG1, FOXI1, FOXI3, FOXJ1, FOXJ2,
FOXL1, FOXN1, FOXO4, FOXP1, FOXP2, FOXP4, FOXQ1, FUBP1, GBX1, GBX2, GCM1, GCM2, GFI1, GFI1B, GLI1, GLI2, GLI3, GLIS1, GLIS2, GLIS3, GNOT2, GPS2, GSC, GSC2, GZF1,
HAND1, HAND2, HBP1, HDX, HHEX, HIC1, HIC2, HIF1A, HIVEP1, HIVEP2, HIVEP3, HMX1, HMX2, HMX3, HNRNPK, HOPX, HOXA10, HOXA11, HOXA13, HOXA2, HOXA3, HOXA5, HOXA6, HOXA7, HOXA9,
HOXB13, HOXB2, HOXB3, HOXB7, HOXB9, HOXC10, HOXC11, HOXC13, HOXC8, HOXC9, HOXD11, HOXD13, HOXD3, HOXD8, HSF2, HSF3, HSF4, HSFX6, IKZF1, IKZF2, IKZF3, IKZF4, IKZF5, IRF11, IRF2BP2,
IRF2BPL, IRF4, IRF6, IRF8, IRX1, IRX2, IRX4, IRX6, ISX, JADE1, JADE2, JMJD1C, KAT6A, KAT6B, KDM3A, KDM3B, KLF10, KLF11, KLF12, KLF5, KLF5L, KLF7, KLF8, KLF9, LBX1,
LBX2, LCORL, LHX1, LHX2, LHX3, LHX4, LHX5, LHX6, LHX8, LHX9, LIN9, LMX1A, LMX1B, LOC100857850, LOC101747443, LOC101748192, LOC101748352, LOC101748577, LOC101748630, LOC101749138, LOC101750514, LOC107049543, LOC107050199, LOC107052489, LOC107053919,
LOC107054982, LOC112530140, LOC112530287, LOC112531026, LOC112531056, LOC112531072, LOC112532818, LOC112532885, LOC121106919, LOC121107540, LOC121107769, LOC121108224, LOC121108244, LOC121108664, LOC121108665, LOC121108666, LOC121108667, LOC121112239, LOC420965, LOC424577, LOC426821, LOC427656, LOC777082, MAF, MAFA,
MAFB, MAFF, MAFG, MAFK, MAMLD1, MAZ, MECOM, MED21, MED27, MED29, MEOX2, MESP1, MESP2, MGA, MIDEAS, MITF, MIXL1, MKX, MLLT10, MLLT6, MNT, MORF4L1, MRGBP, MSC, MSGN1,
MSL3, MSX1, MSX2, MTDH, MXD1, MXD3, MXD4, MXI1, MYC, MYCL, MYCN, MYF5, MYF6, MYNN, MYOD1, MYT1, NANOG, NCOA7, NFIA, NFIB, NFIC, NFIX, NFYB, NKRF, NKX1-2,
NKX2-2, NKX2-3, NKX2-4, NKX2-5, NKX2-6, NKX2-8, NKX3-1, NKX3-2, NKX6-2, NKX6-3, NOTO, NPAS2, NPAS3, NPAS4, NR4A1, NR4A3, NR5A1, NR5A2, NR6A1, ONECUT1, ONECUT2, OTX1, OTX2, OVOL3, OZFL1,
P30373, PASD1, PAX1, PAX2, PAX5, PAX7, PAX9, PCBP3, PCBP4, PCGF3, PCGF5, PCGF6, PGR, PHF10, PHF14, PHF20L1, PHF6, PHIP, PHOX2B, PIAS4, PITX1, PITX2, PLAGL2, POU1F1, POU2F1,
POU4F1, POU4F1L, POU4F2, POU4F3, Pou5f3, POU6F2, PRDM1, PRDM13, PRDM14, PRDM16, PRDM2, PROX1, PROX2, PRRX1, PRRX2, PTF1A, PURA, PURG, PYGO1, PYGO2, RAI1, RARA, RAX2, RCOR1, RCOR3,
RFX4, RFX5, RFX6, RFX8, RFXAP, RLF, RORB, RORBL, RORC, RP1-27O5.3, RREB1, RRP1B, RTF1, RX2, SALL1, SALL3, SCX, SHOX, SIM1, SIX3, SIX5, SMAD10, SMAD4, SMAD5, SMAD6,
SMAD7, SMAD7B, SMAD9, SMARCB1, SMARCD2, SOHO1, SOX30, SOX5, SOX6, SP3, SP8, STAT2, STAT4, STAT5A, STAT6, SUPT20H, TADA1, TADA2B, TBR1, TBX1, TBX15, TBX18, TBX19, TBX20, TBX21,
TBX22, TBX3, TBX5, TBX6, TBXT, TCF12, TCF15, TCF24, TCF3, TCF7L1, TEAD3, TEAD4, TFEB, TFEC, TLX1, TLX2, TLX3, TNIP1, TNIP2, TNIP3, TOX, TOX2, TOX3, TRERF1, TRIM24,
TRIM33, TRIM66, TSHZ1, TSHZ3, TWIST1, VAX1, VENTX, VEZF1, VGLL1, VGLL2, VGLL3, VRTN, WIZ, WT1, YEATS4, ZBED1, ZBTB10, ZBTB11, ZBTB14, ZBTB17, ZBTB18, ZBTB21, ZBTB32, ZBTB33, ZBTB37,
ZBTB39, ZBTB40, ZBTB41, ZBTB42, ZBTB43, ZBTB45, ZBTB48, ZBTB5, ZBTB7A, ZBTB7B, ZBTB7C, ZBTB8A, ZBTB8AL, ZEB1, ZEB2, ZFHX4, ZFX, ZHX2, ZHX3, ZIC1, ZIC2, ZIC3, ZIC4, ZIC5, ZKSCAN7,
ZMIZ1, ZNF142, ZNF148, ZNF236, ZNF276, ZNF292, ZNF319, ZNF362, ZNF367, ZNF395, ZNF407, ZNF410, ZNF423, ZNF438, ZNF451, ZNF518A, ZNF518B, ZNF541, ZNF608, ZNF624, ZNF639, ZNF644, ZNF646, ZNF648, ZNF654,
ZNF71, ZNF711, ZNF76, ZNF770, ZNF821, ZNFY1, ZXDC

Genes annotated directly: involved in, IEA (176):
ZZZ3, MED12, DGKQ, EPC1, ASCL2, CHD5, CCNL2, CCNT2, BCL11B, SPIC, EMX2, RBL1, RB1, NCK1, DLX3, GATA2, UBP1, HCFC2, PPARD, MAX, PPP2CB, SFRP5, THRA, VSX1, PPP2CA,
HOXB5, ZNF750, ZFPM1, SHOX2, LOC107051449, SIX1, ELP4, CTDSPL, BRD2, DDX17, TAF9, DLX4, AMBRA1, STRA8, TSC22D1, GATA4, CEBPG, CCNL1, HOXB4, TAF2, E2F4, ZNF516, ZNF143, LOC107048990, MED13L,
ZNF341, ETV1, HRAS, DYRK1A, SSU72, MED22, NRF1, GATA6, TEF, OGT, DRGX, ASCL1, HDAC1, MED9, CDK1, ADNP, LOC121107768, RAD21, ID2, A0A8V0ZQH1, MED10, CDX4, TAF5L, A0A8V0YNK0, TSC22D4,
ATP2B4, CTDSPL2, EHF, LOC121107767, HOXD12, PITX3, CREBZF, MED18, SCRT2, RBPJL, DR1, ATXN7, TFCP2, HLF, CTR9, USP16, MNAT1, SPI1, PKN3, POGZ, NR4A2, SRA1, CCNK, SCAP, KDM1A,
CCNT1, RPAP2, TSC22D2, XBP1, DLX1, SUPT3H, A0A3Q3B2P0, ZBTB38, ZNF536, CCNH, TWIST3, PBX1, TAF7, CCNC, ZNFY2, HOXD1, MBIP, CDC2L1, TAF4, STOX2, NRIP1, BRCA1, RBPJ, A0A8V0ZM31, CTDSP1,
MED13, HOXC12, MED19, UNCX, LOC107056377, SUPT5H, GATA3, HMBOX1, NFXL1, GATA1, MAPK3, PBX3, GABPA, JUN, USP22, CDK19, SOD2, BARX2, NFKB1, ZNF280D, PHB2, CGGBP1, URI1, ZFPM2, HOXB8,
HLX, ETV6, JDP2, GATA5, PSMC5, PRKCB, HNF4A, KAT2A, DDX5, TAF4B, SNAI2, TAF10, A0A8V0X1T3, STOX1, MED12L, ALX4, RBL2, CTDP1, MED8, SATB2, PAX3, ZFAT, EMX1, MNX1, LOC112531075,
SMARCAL1

Genes annotated directly: involved in, IBA; IEA (49):
- CEBPB (CCAAT/enhancer binding protein beta)
- P79775
- ZFHX3 (zinc finger homeobox 3)
- YY2 (YY2 transcription factor)
- RUNX2 (runt related transcription factor 2)
- SREBF1 (sterol regulatory element binding transcription factor 1)
- FOXK2 (forkhead box K2)
- CDX4A (caudal type homeobox 4A)
- ATF2 (activating transcription factor 2)
- ZNF652 (zinc finger protein 652)
- CDX1 (caudal type homeobox 1)
- HOXD9 (homeobox D9)
- ZBTB46 (zinc finger and BTB domain containing 46)
- RUNX1 (runt-related transcription factor 1)
- CDX2 (caudal type homeobox 2)
- HESX1 (HESX homeobox 1)
- HOXB6 (homeobox B6)
- TADA3 (transcriptional adaptor 3)
- SATB1 (SATB homeobox 1)
- FOXO1 (forkhead box O1)
- NR3C1 (nuclear receptor subfamily 3 group C member 1)
- ZNF609 (zinc finger protein 609)
- FOXE1 (forkhead box E1 (thyroid transcription factor 2))
- FOXK1 (forkhead box K1)
- IRF7 (interferon regulatory factor 7)
- RFX2 (regulatory factor X2)
- ZNFB3 (MHCB zinc finger protein 3)
- HOXD10 (homeobox D10)
- NFYA (nuclear transcription factor Y subunit alpha)
- IRF2 (interferon regulatory factor 2)
- ZBTB49 (zinc finger and BTB domain containing 49)
- PAX6 (paired box 6)
- AHR1A (aryl hydrocarbon receptor 1 alpha)
- ZFP91 (ZFP91 ZFP91 zinc finger protein)
- TBX2 (T-box transcription factor 2)
- TCF7 (transcription factor 7)
- RUNX3 (runt related transcription factor 3)
- IRF5 (interferon regulatory factor 5)
- STAT1 (signal transducer and activator of transcription 1)
- SP4 (Sp4 transcription factor)
- BCL11A (BCL11 transcription factor A)
- HINFP (histone H4 transcription factor)
- TCF7L2 (transcription factor 7-like 2 (T-cell specific, HMG-box))
- HSF1 (heat shock transcription factor 1)
- ZBTB47 (zinc finger and BTB domain containing 47)
- IRF1 (interferon regulatory factor 1)
- YEATS2 (YEATS domain containing 2)
- FOXA2 (forkhead box A2)
- FOXO6 (forkhead box O6)

Genes annotated directly: involved in, IEA; IBA (62):
A0A8V0WZZ8, A0A8V0ZNW6, ARID3A, ARID3C, BARX1, BATF, BATF3, BPTF, E2F1, E2F2, E2F3, E2F5, E2F6, E2F7, E2F8, ELF1, ELF2, ELF3, ELF5, ELK3, ELK4, EPC2, ERG, ETS1, ETS2,
ETV3, ETV3L, ETV4, ETV5, ETV7, FEV, FLI1, FOS, FOSL2, GRHL1, GRHL2, GRHL3, HNF1A, HNF1B, HOXA1, HOXB1, LOC107051255, MED1, MED14, MED1L, MED20, MED26, MED4, MED7, NFE2L2,
NHLH1, NHLH2, NOBOX, POU3F1, POU3F2, POU3F3, POU3F4, SPDEF, TADA2A, TAL1, TAL2, TFCP2L1

Identifier: GO:0006357
Synonyms: regulation of transcription from Pol II promoter; regulation of transcription from RNA polymerase II promoter
Parent terms: is a regulation of DNA-templated transcription
Regulates: regulates transcription by RNA polymerase II
Child terms with annotated genes: negative regulation of transcription by RNA polymerase II (472); carbon catabolite regulation of transcription from RNA polymerase II promoter (3); positive regulation of transcription by RNA polymerase II (684); regulation of transcription initiation by RNA polymerase II (33); regulation of snRNA transcription by RNA polymerase II (3)
